Organism: Mus musculus (genes given as human orthologs)
Source: Harmonizome dataset ENCODE Histone Modification Site Profiles (part 1 of 2)
Set type: histone modification site profile
Association: gene-histone modification site profile associations by modification of histone near gene in cell line
Measurement: histone DNA-binding by ChIP-seq

Genes (5762):
KCNC3, SUMO3, CSNK1G2, SH3BP4, MOSPD3, EMC10, INTS15, SEC61B, UBE2E3, ADIPOR1, TLN1, P2RX3, TMEM120A, XPOT, TDH, KCNRG, CLIP2, ORC4, CENPI, MEMO1, TRIP12, LRCH4, CDS2, MIR200C, LMTK2,
MIR20B, H2AC6, CCDC116, KDM4B, PPP3CB, ADNP, NBEAL1, PABPC1, SNORA21, ZC3H7A, ANKRD37, YEATS4, SLC12A4, THBD, NOP2, HYLS1, TRIM24, AHCTF1, KCTD6, PMVK, LPAR5, CLASRP, ILF2, BKGD, KCTD9,
ASPSCR1, RNPS1, TFEB, FKBP2, NUAK1, YIPF5, CAPRIN1, RBM8A, CRK, MTRF1L, COX17, TOX3, TPX2, C15orf61, MRE11, ALDH4A1, CTDSPL2, DNAAF19, FN1, STK38L, PRKRA, TSPAN31, MIR423, NAPRT, PACS2,
CHMP6, KHSRP, NUP43, WWC1, MCM9, HVCN1, NADK, PSMB6, PLIN3, AP5M1, TOP2A, RELB, EXTL2, GNG5, B3GAT3, FGFBP1, WDR5, PLSCR2, SLC25A3, PCLO, MFGE8, TXNDC17, EXOC2, CHIC1, CNOT3,
HOOK3, L3MBTL2, MIDN, KPNB1, PEX7, EBPL, SNORA68, HIGD1A, KLHL15, UBE2D2, UBE2L3, ATRNL1, FBXO8, MIR24-2, PEX13, ACCS, TCIM, CNOT1, QRSL1, ZNF585A, PPP1R11, PRKAR2B, MIEF2, DDB2, DR1,
SS18, SLTM, BABAM1, BAG4, PCBP1, DANCR, LGALS1, SLC25A13, BCL2L12, TOE1, TMPO, TMEM170B, RCCD1, GTSF1L, PQBP1, HACL1, CEP55, RAB6A, STIP1, TXNDC11, RNF111, PCNA, GMIP, CDK7, DYNC1LI1,
MAK16, H1-4, FAM13C, FOXO3, APOC1, PKN2, RIN1, DDB1, ZBTB7B, PSMD14, CENPB, MIR93, UBXN8, DUSP12, BBIP1, LRRC8D, KLHDC3, PLEKHA3, PARK7, METTL23, RPL27, ABI1, KLC2, TGIF1, ISCA2,
COMMD1, SOD1, RBM45, KIAA1191, SLC12A8, FOXO1, ENPP3, CARD10, HEY1, DCP2, H4C3, LOC102288414, MNAT1, SP2, CFP, SUGT1, ERAS, TTF1, DIS3L, MIR484, ATG5, MORN1, TBL1XR1, ZBED4, HCK,
HNRNPAB, OXSR1, SHLD1, SCARNA8, CNOT10, OGFOD1, RPS28, C9orf85, MTAP, BTBD19, PSMA3, TBCD, SNORA2C, B3GNT5, SLC3A2, TICAM1, DCAF8, LNPEP, PGD, TRMT11, CYB5R2, TET2, ANXA9, NREP, TUBA1B,
ZNF519, KIF23, CNEP1R1, ACTN3, KANK2, UPP1, SCAF4, KBTBD3, SLC1A3, CEND1, ZBTB34, RFNG, NMT2, ZCCHC3, CMTM7, MAP2K3, TRIM59, CCDC148, REXO4, SDHA, TUBA1C, GTPBP8, DDIT3, PIERCE1, ERCC1,
CEP15, BCL2L2, CCNE1, FLCN, RAB30, STON1, CBLN3, ZNF777, KLF7, MIR141, ARF6, ZNF496, NAA50, FAM169BP, TMEM256, ZNF646, ASB16, PTPN12, OLIG2, ASXL2, PGRMC2, MRPS24, ZNF428, HCCS, TMEM139,
ZNF627, NT5DC3, WDR35, FAM168A, PIGO, XPO5, PLCXD1, RPS3A, MIR191, DPY19L4, ZNF518A, NATD1, KDM1A, DEK, L1TD1, PPP4R3A, CLDN14, IFT80, PIP4P2, SOD2, LARGE2, TMEM47, FLAD1, CENPQ, SNX1,
CEP170B, OXNAD1, SIPA1L3, SLC25A14, DENND6B, ILKAP, ING3, TRAM1, PLPP1, COMTD1, UACA, ATN1, H2BC7, INTS6L, WDR91, TDG, NFU1, H4C9, ISCU, TESK2, ZNHIT2, RNF34, DHCR24, RBM12, TRAF4,
TMEM147, GRB7, SERINC5, RPS29, EEIG1, KCTD4, PREP, RAD54L, SRGAP2, RNF44, USP44, MBTPS1, KRTCAP2, NMRK1, SLK, HARBI1, EEF1G, LMAN2L, UTP18, RPLP2, GLIS2, RPL8, SPDL1, ENG, NAA30,
SUV39H2, FHIP2B, GIPC1, RUFY1, GGTA1P, PPP4R2, UEVLD, POLR1H, RBM10, RFX7, CAND1, ARID4A, REEP3, SNURF, SYK, AP1AR, XPO6, DEFB1, JMJD7, RNF149, SCD5, SPINT2, AGPAT4, PPP1R15B, SLC75A1,
QSER1, TBCC, PSME2, CMPK1, ACTR8, DDX39B, CARS1, XKR5, LY75, SYNGR4, RNF7, RPUSD3, TAF12, RAB34, MAD2L1, SFMBT2, GMFB, GMFG, MTRFR, KIAA0586, BUB3, PLOD1, SPA17, SSR4, CENPP,
TRPM7, SRSF1, AGO1, BRIX1, CADM1, SAYSD1, MASP2, NEDD8, CYB5A, GSK3A, MOK, KIF2C, COPA, EIF2S3, SLC25A17, PRIMPOL, PRRC2C, GTF2E1, EEF1A1, HDLBP, PRXL2C, ATXN2L, EIF3B, DENND2B, COX6A1,
DARS1, C11orf24, BTBD10, CPSF4, VPS28, EPB41L2, ZDHHC15, APRT, GADD45GIP1, CCDC73, OSGIN2, CIRSR, SCFD1, PHF20, STX11, NXF1, EPS8L2, CLN3, TTC23, NECTIN1, LYRM4, FAHD1, MFSD8, NABP1, IKBKG,
SNORA31, CDK19, CD47, GPSM2, NCOA4, ATF4, RUVBL2, SBK1, UBALD1, SOX12, RASGEF1A, SAFB, FXR1, RTEL1, GEMIN2, EXOC3L1, HINT3, PRR3, KCTD20, ANAPC11, PRDX5, BACC1, RMDN2, NCKAP1, TUBB,
CCNI, SLC38A7, PIH1D2, PACS1, TTLL4, HNRNPR, PKM, HSCB, EMILIN1, ATF2, GAS5, FASN, ERGIC2, MARCHF5, H2AC20, CLK4, ZNF565, ZNF280B, LENG1, LRRC59, GCSH, DUS3L, NUDT2, ATP8B2, SEH1L,
MRPL50, FKBP1A, SSH1, TAOK1, RRM1, DNAJC21, MRPS21, FBXO5, SNX17, KLHL9, H2BC6, PLPBP, DDX5, NPM1, TSN, BARD1, FAM174C, IARS1, RAP1B, SERINC3, SACM1L, VSTM5, RNF141, NDUFAF3, AKAP1,
SMIM3, SZRD1, TRMT61A, CACNG6, GNPAT, ULK1, IRS2, PCYOX1L, CCT7, ARCN1, TMUB2, ROCK1, HIPK3, PCYT2, H1-1, PROCA1, XPO4, ZBED3, PGGT1B, TTLL5, G6PC3, MLLT11, SESN3, MYBBP1A, ZBTB44,
RIC8A, RPRD1A, LRBA, SIRT4, DRC8, EXTL3, RNF8, ATP6V0E1, LSM14A, THUMPD3, EIF4E, SENP5, MALSU1, NIBAN2, GFER, RHOG, AHCY, H3-3B, SLC1A4, KLHL17, CYB5B, ZNF846, METTL5, GOT1, RPL14,
BTBD1, MED13, TIMM44, ZNRF2, MOB1A, PERP, TTLL6, KMT2A, EIF4B, TET1, DNASE2, NDUFB2, PDSS1, INTS13, RMND1, SPIDR, E4F1, CNOT6, RBM25, NAB2, TCF25, MAD2L2, TSG101, MRPL20, RIPOR1,
PSMD5, PLA2G1B, ASAH1, IL17RD, FBXO15, SNORD58B, TLK1, CARS2, PPAN, FGF18, DEPDC7, VRK3, TSTD1, GPX7, SMC1A, DEGS1, XPNPEP1, TKFC, DUSP18, F11R, RBM26, MPEG1, LURAP1L, NEURL4, KCNN2,
ATF6, DNAJB1, SNAPC5, CTDSP1, S100A11, C2orf42, PDP2, DYNLT2B, MED24, DEPDC5, PAWR, HNRNPH3, KAT5, CNPY4, CCNE2, JADE2, CACUL1, NEMP1, TMEM177, YBX3, NHSL1, SNRPG, IK, MED1, RNF125,
RSL24D1, SLC9A8, UBE2R2, POLDIP3, AGTRAP, CNPY3, APAF1, SPG7, MIR92B, PHF5A, ADI1, ESF1, ZNF878, MUTYH, EIF1, ESCO1, ABCG1, RCOR1, RIOK3, AKIRIN2, CEBPB, NECTIN3, SSC4D, GLDC, MAP2K7,
NMT1, USP19, SDC4, KAT7, POU5F1, ATP11C, LIAS, WDR4, MTFR1, SRPRA, SUPT4H1, CXXC5, ALG8, AGRN, GDE1, ACTL6A, EMC9, SNORD52, ESCO2, SMAD2, NUMB, JMJD4, RXRB, PORCN, SNORD43,
ELAVL2, ACP2, DAPK3, PPIA, ANXA3, ARIH1, PTK7, NUDCD1, CCDC136, MTFR1L, ZWILCH, KDM5B, H2AC8, SOCS5, CLDN3, SNU13, EIF4E2, SMIM8, RAVER1, C7orf25, RNF38, C10orf88, MTHFS, TYW5, SCAF11,
ARC, CYSLTR1, NSRP1, TOMM7, TMEM125, RFX3, EXOC5, PDE9A, GIT1, PWWP2B, RFC2, NDC80, USP24, RPS25, NVL, MSN, RANBP1, FAM187B, MEAF6, XRCC5, SNX15, ZRSR2P1, CAVIN4, STIL, PIPOX,
PRPF38B, ZNF266, PCBP4, GLA, PCF11, UPF2, PLEKHO2, VCAN, EPB41L5, PSMB3, AURKA, TP53, EP300, MACROD1, PDCL3, PHYKPL, TMCO1, CKLF, MTREX, CD59, RAI14, UBE2Z, MIR106B, PAXBP1, TNKS2,
MTMR7, NUP62, MAP3K7, KIAA1143, POFUT1, TEP1, SNORD35A, TARDBP, ERCC6L2, EFCAB11, LY6G6E, PSEN1, RBPJ, INSIG1, NAA16, TAF4B, IRF2BP1, FTL, RNASEH2C, CBL, KIF1C, BLM, SNX13, MAGEB3, HSF2,
RPL27A, RPS7, MED13L, MIR18A, MSL2, CRB3, DDX59, SERPINE1, RASD1, AGBL5, RBMS2, MIRLET7G, EXD2, TUT1, CLUH, PARD6G, OSGEPL1, PAPOLG, SYNJ2BP, TAB1, DNA2, NFKBIA, CA3, RICTOR, COQ2,
CDIPT, TBC1D10B, USP14, FIS1, HYPK, FBXL6, PRSS48, LEMD2, FAM234A, KLF16, ABHD17A, RHOA, FZD2, CSE1L, EIF2B5, KAT8, ELL, RPS6KA2, SREK1IP1, TRIM11, NOC3L, RTN2, AKAP12, SIK3, BNIP3L,
PHTF1, CFL2, TEFM, ATG3, SEC31A, ASCC1, EBI3, SNRPD1, C5orf24, SLC13A2, TRIB3, EPHX2, MIR19A, RIC1, NDE1, MRAS, KMT2E, RPUSD2, HK2, VMAC, MIR130A, ARGLU1, ARMC8, PPID, PKD2,
TRIM6-TRIM34, CLK1, CHTF8, ALDH3A2, CLCC1, PEX12, URI1, ZBTB26, PSMG2, KANSL2, SNRPE, CAB39, ANAPC15, SPRED1, RRN3, SNRPC, E2F1, RAB39A, MAP4, TPP2, TUBA1A, DYNLT3, FIGNL1, GNAS-AS1, BABAM2,
TNS3, SRSF7, PTPN21, ZIC2, TOR1AIP2, TMEM69, PDHB, C11orf52, TOP3B, NAP1L4, CDIP1, FAM149B1, CD151, RPL36A, CEP44, BRAT1, PPIL1, WDR47, FAF1, PFKFB1, E2F4, UBE2S, GLS, PPP2R1B, GNA13,
HERPUD2, EPM2A, TMEM11, PTOV1, PRDM1, EME1, RPS24, BEX4, BRD8, JAG1, NRBF2, NECAP2, RBM27, MPZL2, VAMP4, APOBEC2, TPRA1, LSM1, LONP1, BAHCC1, SPINDOC, FOXP4, RPL7A, TPM1, NSUN6,
MSH6, SLC10A7, IRF1, SCG5, PTCH2, SUV39H1, LETM2, LRRC41, AKTIP, AP5B1, RPL41, ASB1, MARCHF6, CAMK2D, IGSF9B, ZNF513, GPX1, H1-2, KLF13, CS, NUP98, POMT2, MACROH2A1, KHDRBS1, DYNC2I2,
TWNK, SF3B2, SPRY4, NCAPG, LCORL, WFDC2, RABGGTB, SNORA81, REL, RAB33B, POM121, HDDC2, MORN3, MICU1, TANGO6, PSMC5, STK35, UBE2V1, CMTM6, RPL22, GLUD1, SLC35E2A, RPL15, HIF1A, NDUFC1,
CIPC, ANKRD11, ACIN1, SPICE1, COG1, NDUFB10, PECAM1, TLCD2, U2AF1L4, PREPL, NHLRC3, ARMC7, RRP36, AP1S3, DENND2C, TOPBP1, SPATS1, POLR3D, EIF3M, PEX11B, SNORD66, NFS1, HDIP1, TMEM59, NONO,
RDX, DUSP4, SPMAP1, ARSA, EEF1AKMT1, YARS1, KMT2B, PNN, FAN1, DONSON, FMN2, FANCF, MUM1, TAF9, BMPR1A, TRIM13, GMPS, CLCN2, CNPY2, PKP4, IFNAR1, DACH2, CAMLG, MINDY1, DMXL1,
LRRN4CL, TBC1D9, RPL13, SLC25A39, RBCK1, C3orf62, RPS27, SOX15, RPL6, SELENOH, TXLNA, BBS10, SNORD49A, TSPAN14, SECISBP2, YIF1B, UBE2N, GRAMD2A, ZDHHC18, RPS10, GYS1, TENT4A, CEP250, H2BC17, FOXR2,
FGF1, DPF1, H3C1, ADAM23, KCNK1, HEXIM1, MLLT6, ALDH9A1, GTF2A1, ATAD2, ACVR2B, RPS12, ADSL, AP2B1, ZNF655, SETD5, VCP, DNAJB6, FASTK, GPSM3, H3C11, MLEC, FMC1, ZNF384, HIPK4,
CRAT, NEDD4, MAP3K1, INTS5, LYRM1, MAD1L1, NFIB, DPH3, SNORD12, SNORA52, PRRG4, MRPL18, DENND1A, FANCD2OS, SRSF6, METTL15, GTF3C4, TDRD12, MTDH, DUSP7, ALKBH7, GAPVD1, SLC22A7, MRPL15, ACTR2,
CDC42BPA, C5orf15, U2SURP, PDCD10, H4C2, LRRFIP2, ARHGAP1, ANXA8, SP3, CNOT8, UBL4A, CEMIP2, FANCG, TMEM63B, ANKRD35, CD180, UQCC5, CABIN1, RNF121, SACK1G, UXT, EFNA2, LIN9, PINK1, GSR,
HUWE1, NEK11, PAGR1, INO80E, DHRS13, ATG2A, FBLN1, VPS54, EIF4EBP2, RAB11B, TMEM223, CTPS2, PARP16, TGIF2, ANP32B, DLG1, ZNF180, NDUFS1, MROH1, ABCB10, VMP1, CHD4, DCUN1D1, WDR75, MED19,
MRPL48, P3H4, TAF1D, SLC25A43, C12orf57, SLC35F2, SERP1, ARHGEF18, GTF2I, MCAT, SAMTOR, RBM15B, FGF21, CDK5RAP1, MIX23, GRTP1, MIF, MED15, AKT2, EPHX1, MRPL40, ESD, ESYT2, ANXA6, INTS8,
FHL1, SETD2, DYNLT4, TYMS, DAZAP1, LEO1, USHBP1, NUP35, DRAP1, MAPK12, UPK3BL1, TBL2, KATNBL1, SUN1, ARRDC1, NCSTN, PLAA, PHF6, FTSJ3, TMEM161B, CAPN1, SEC62, NAA35, GOLGA1, ADPRS,
TMEM68, RNH1, PUS10, IRF2BP2, RNF39, H2BC21, FOXRED1, FSIP1, ANAPC16, TMEM126A, D2HGDH, RAB25, PCGF6, SLC46A3, SDF4, GALT, PDLIM5, RYR1, MRPL33, TOB2, CSRP1, UBL3, ERG28, MTMR9, SMG9,
LAMA1, TMEM14A, LRRC56, OAS2, ASCC3, SOX1, MAPK14, SNRPB, MOG, PLEKHG2, CERT1, ODF2L, CCDC141, UTP4, LPCAT3, LPCAT1, ZFP82, EHMT2, MSL3, PET117, ZNF213, ZNF444, AGRP, PPOX, CMTM4,
CBY1, KIF15, PPA1, BEX3, ABHD14A, RRBP1, ATXN7L3, SH2B1, FHIP2A, SCO2, CDCA4, CDAN1, KATNAL2, SNORD57, CRCT1, CABP1, ASF1A, SEPHS1, B3GALT4, HS2ST1, MTUS1, SEMA4B, SF3A3, SNORD61, ERC1,
PGK1, H2AJ, DDIT4, ORC5, MAP4K5, ADGRE5, TNPO3, SNTB2, TRIM25, MAPK3, TEX14, FBXO42, EIF2A, MRPL36, AP4B1, FIZ1, RESF1, GPATCH8, BRF1, DCUN1D5, SNRNP70, PMAIP1, GCDH, SGMS1, TUG1,
TMEM37, PAK1IP1, CCP110, EIF4A2, PPP5C, PDSS2, PSMG4, CYB5D1, CUL7, MIR99B, TRAPPC4, ATP5PF, CHD3, LIPH, EFNA4, EIF5A, RNF168, PPP2R5D, TAB3, EZH2, WBP2, LRRC40, TBCE, LST1, NFATC2IP,
ADAT3, DBNL, CASQ2, ACAD8, RSBN1L, PLEKHG3, NDUFS8, GLG1, WDFY3, RPL11, KIF21A, CENPM, FASTKD4, HSPG2, POLA1, TIMELESS, UBD, EMG1, SLC39A4, STN1, THAP2, TFAP4, RDH11, C16orf54, ABCG2,
NDFIP1, GPR173, CDKN2AIP, TTC3, LSR, NFYB, EOGT, FANCA, PAFAH1B1, RPS19, PSME4, PAN3, PPIP5K2, COG5, ZC3HAV1L, RPL7, SLC46A1, TOMM40, REXO1, UBAC1, NDUFA6, TRIP6, H3C4, RDM1, MRPL51,
BBS2, ATF7, STAM2, KLHL24, ACOT1, NOL8, PANK2, AOX1, CUL9, TMEM222, NEK1, SSU72, HNRNPC, RBKS, FZR1, UBQLN1, REST, PBX3, HSD17B12, ARPC5L, MAGED1, VEGFC, ELOB, TRIM71, ETAA1,
EDN1, LATS1, PPP1CA, IGSF9, ZNF644, DLG4, PGPEP1L, ZNF665, LUC7L2, VAMP3, ELK4, H2BC8, NEK5, CCNK, IGSF23, TSPO, ERI2, APBB3, PPM1F, PSMD1, MIR302D, FLNA, AMACR, GM2A, SELENOF,
PRCC, YTHDF1, DCAF17, UQCC6, TYW3, MAT2A, CHMP4B, PRKX, SLC6A15, RPL9, PHB2, SNHG1, TMEM143, C6orf62, TPK1, XRN1, FBXO31, UCKL1, TFPI, SIX4, ABCD3, NUDT1, RND2, FDX2, LAPTM5,
SERF2, DDX3X, IQCC, CTRB1, MYO18A, PHF11, IGFBP2, FOXN2, WASF1, PLEKHG5, MAX, SMIM13, EML3, ZFP37, ATP1B3, METTL14, TAGLN2, PGPEP1, TMEM186, TARBP2, PI4K2A, IMMT, MYD88, PAFAH1B2, NUDT21,
GMPR2, EPS8, KIF5A, RPA1, SS18L1, DLGAP5, IPO5, DICER1, CYFIP1, CCDC12, RPS23, TMEM167A, RPS27L, KDM3A, NUDT19, RBX1, CFAP100, MIS18BP1, SNORD49B, SRBD1, LIPT2, DHX38, SNX29, POLR3GL, SPRYD4,
CHCHD5, MEX3C, FAM219B, SLC38A4, HNRNPA2B1, ZFAND2A, BTG1, FTH1, CASTOR1, TXLNG, SDHAF1, IBTK, SNHG8, TRPS1, SLC7A6OS, ARNT, TPRN, RBM47, TVP23A, INCENP, C11orf65, ZNF667, MRPL12, ETFBKMT, DCLRE1A,
PITPNB, PLEKHF2, TRRAP, TVP23B, PIGY, GSTZ1, EMC7, MMS22L, NEAT1, AP4M1, ACOX1, IRF2BPL, BRD1, CWC27, RPL32, DENND1B, VDAC3, TONSL, RBM39, TIMM9, GABPB1, PURB, RELL1, RBM3, FKBP9,
ARF4, NPHP1, UCK2, TEX2, DZIP3, LMNTD2, EHD1, ADNP2, GNA15, TSR1, WDR33, TECR, KIF18B, CCDC127, FUT1, SCRN2, CCDC124, LAMB2, ZKSCAN5, CEP95, MRM1, ABCC10, MRPL14, CASC3, PIMREG,
DHX30, SFSWAP, VWA5A, ZNF706, CTDNEP1, RBM41, RPS19BP1, FAM162A, MIER1, SNX5, GPR137, RAB21, DDHD2, RAD9A, PSMB4, GNL3, TALDO1, RWDD2B, ZFAT, RARG, GPT2, TMEM39A, RLIM, MUC19, GIPC2,
BST2, GTF2A2, ERCC4, CDC42SE1, RRAGA, HECTD1, PLEKHJ1, UBR4, PABPN1, ATXN2, EIF2B4, TRIM5, GNB1L, GPRC5C, BBC3, TBC1D25, FBXO27, SLC15A1, ZFP90, TXNL1, RAN, TSC22D4, AMOTL2, NAIF1, COA7,
TRAPPC5, MIR302A, ZNF106, SUGP1, ZNF830, JARID2, TMEM230, EIF3J, SUPT6H, ZNF236, WDR13, NUMBL, SPTLC2, CD68, HAUS4, RBM33, NPTN, ERCC3, DNM1L, ADPRH, HSPB8, EARS2, COX6B1, PNPLA6, EEF2KMT,
GFPT2, PIK3R2, SLC27A1, DVL2, ZBTB24, USP42, REV3L, RPP38, COLGALT1, DNAJC8, MAP2K1, TCOF1, IFT52, CTDSP2, FASTKD5, SETD6, SELENOT, QTGAL, NOL7, C1QA, NKAIN4, RRAS, SNUPN, PPFIBP2, RNF5,
SUPT5H, STK11IP, BAK1, CORO1C, RNF167, NME3, HNF1A, KHDC4, ALDH7A1, ZMIZ2, ARHGAP9, UHRF1, TMC6, HERC4, ZC3HAV1, SNORD1C, NDUFA2, KRCC1, GDF5, MIR302C, RAD51D, RCOR3, ELF1, KLF1, THTPA,
FAM156A, RNASEH2A, PMM1, PTTG1, RAB2A, PAIP2, SYVN1, ELAVL1, ING2, IFT122, SVOP, FUNDC1, ZER1, ANKRD50, ATRX, RBM34, YTHDF2, BAG6, ZMAT5, ETF1, SPAG7, PLEKHA4, FADD, MID1IP1, SNX33,
SPNS1, PTPN11, HROB, STEAP2, BMERB1, THEM4, ARID5B, BCAP29, KLHDC9, NOP56, ETV4, VPREB1, C18ORF21, PPRC1, SLC44A1, DAND5, ACOT13, KRTAP5-5, EVI5, CREB3L4, PIAS3, TMA7, MAIP1, TSEN34, TOMM20,
CCNC, MED12, NBR1, PEF1, ISCA1, FBXO33, NXPE3, TMEM39B, ATP6V0A1, THAP4, CALML4, TXNDC9, CBR4, TNIP1, MIR142, B3GALT6, SRRM2, SYT9, ABI3, SEC23A, SFT2D3, SOCS6, MTA3, EMSY, IDUA,
LRRN4, GARS1, MANBAL, MRPL27, CENATAC, CHD7, CLDN9, USP34, RSRC2, PGM2L1, H2AZ1, CDK9, RHOC, SAFB2, SRM, CRYZL1, ZNF423, PHLDA3, OPLAH, PCIF1, EMC6, PSMB5, LEMD3, USP48, MTSS1,
NUCLEOLIN, FBXW10, TRIML2, BUB1, PSMA4, EIF6, NELFA, IPO8, DEDD2, CDC42SE2, BORCS8, CEPT1, ZDHHC13, ADPRM, ABCF2, SKA3, ELP5, ARF1, ZFX, MRPS12, DCUN1D3, MED16, CDK17, LAMB1, ATP13A3,
KGD4, IPPK, C5orf52, STK38, TRIM7, GPCPD1, LOC100129361, PSMC1, ULK3, ANO6, SF3A2, DYRK3, TXNL4B, PLAG1, GALC, PDXDC1, MGMT, FKBP7, MIR762, SNX6, SLC2A1, NLRC4, NASP, YWHAH, TPGS2,
ID4, ATP5IF1, MED26, SLC6A6, BLVRB, LLGL1, STAG2, PPDPF, LPAR2, SNORA2B, YPEL5, APOBEC1, SEC24A, KDSR, ORMDL2, CYRIB, MAPRE1, LYSMD1, SORBS3, CCDC60, ATP5MC3, ANKRD9, NUDT9, MARCHF7, TAF6,
CRTAP, WTAP, DHODH, HLTF, NLK, AKT1S1, ALS2, IFT20, CCNG1, C14orf93, CLTA, ZC3H7B, MAPK6, CCT8, KLHL11, CYB561, HSP90AB1, APEX2, SSBP4, CASP8AP2, CCNY, DST, NUFIP2, CLCN3, ZCWPW1,
H2BC27P, MRPS34, TSLIG2, ATP5F1A, LMO4, NCAPH2, ACKR3, RAB42, THAP1, PFN4, CD24, RBMXL1, YWHAG, KRIT1, CCDC138, MIR195, UNK, TTC14, HNRNPU, ZNF341, GOPC, IPO7, ARMC5, USP47, MDM4,
HELZ, INO80, RACGAP1, H2BC13, LRRC61, SNORA70, AGPAT5, CDK8, TMT1A, GNG8, USP9X, DNAJC7, PVR, EIF4EBP1, KIF11, CRYZ, TSPAN1, MIR20A, CYBA, PITPNC1, CLVS2, MAP3K9, FERMT2, ANTKMT, AHDC1,
ARMH3, YWHAB, AMDHD2, RALBP1, PTPN9, CDC14A, MXD3, SRPK1, USP12, TRIM33, SNORD73B, ZGPAT, CENPT, SNRPA, MAP2K2, H2BC4, SERTAD1, TSC22D1, MYL4, ARFIP1, MRPS18B, CD9, DDX17, CDC73, SUGP2,
ATP7A, LACTB2, UBXN1, GPATCH2, CCDC68, SGK1, DDA1, XAF1, EEF1AKMT2, PRDX4, PLSCR1, ZDHHC12, LDLRAD4, GTPBP2, TRMT1, NDUFA13, STRADA, RAB24, SOX2, ZNF780A, TXLNB, CCDC28A, NOMO1, FDPS, AKAP9,
CSNK1E, MUS81, CHCHD1, RBM15, POLI, STK11, NME1, SGSM2, RFFL, GGA1, HIBADH, GJC1, BRI3BP, ZNF18, GNL3L, TRMT2A, TJP2, ATXN10, MZT1, CLN6, FUNDC2, RALGPS1, BCLAF1, MIR106A, FCHSD2,
CALR, UTP20, IDO2, DUSP13B, EPN2, UQCRB, ATP5F1D, ATP5MC2, MOB4, MYO1G, VPS18, DNASE1L1, LIN28A, PRR14, ZSWIM9, UTP14A, SLC43A1, MRPL4, TOMM40L, MGA, RWDD1, RPL3, PTEN, ERF, PDE12,
WBP11, ZBTB21, TDRD3, RFX5, RPLP1, STAT4, MYL12A, TRMO, NCOA7, CCDC92, KCNT2, LIN52, MIR760, TRIM36, DCK, AAK1, FGFR1OP2, KLHL13, PPP2R5B, SLC39A14, MARF1, HSPB6, LPP, LYSET, PPP1R15A,
TERF1, CAST, NRAS, TTC7B, CRLF3, SHROOM4, TBL1X, KIF22, THEMIS, ACOT9, RIMS2, RIDA, PICK1, CREB3L3, LOC730159, PTRH2, SUZ12, NOL9, UFC1, DNAJA3, SCAF8, ZMYM2, NUP155, OGT, EXOSC10,
PRAF2, SET, DARS2, DDX56, BCL10, ZNF784, METTL16, MAGEH1, IRAG2, GGCT, TOP3A, BUD13, FAM120C, NUDT7, SCO1, CEP83, ATAT1, USP7, BEX1, TRIM37, NDUFB11, DMC1, WEE1, CASP9, TMEM203,
RRM2, PDK1, RHOQ, TPGS1, HERC1, TSACC, CHCHD7, TJP3, DNAAF5, CCDC28B, SCN3A, CTC1, FRYL, RCOR2, SETD1A, NDUFAB1, POFUT4, DGKH, RHPN2, TCEA1, UBP1, KDELR1, ANAPC13, ARMCX1, WNT8A,
NEMP2, SNRNP200, POLR1HASP, BCL3, APBB2, ABHD2, GMEB1, ACSL5, PFKFB4, TATDN2, ZNFX1, LIN28B, TMEM40, TMEM183A, RPS9, STPG2, SLC25A38, MAN2C1, PPP1R3F, BRD4, CIB1, GFPT1, MIR27A, JUND, CCT4,
RHEBL1, USP27X, MYO1C, PBX2, SWT1, NFATC2, MIR363, C17orf75, APLP1, DNAAF4, ADAM9, CECR2, SLC25A1, ABRAXAS2, THRAP3, EIF5B, RPL38, TMEM263, PMM2, XKR6, ACVR2A, SMARCC1, DMTN, SLX4, S100A10,
SLC25A28, XPO7, DDR1, VAPA, SCARB2, PIP5K1C, TRMT1L, RBM7, RNF151, MRPS23, C2CD5, DROSHA, DNPEP, MAST2, AHCYL2, DACT3, NDC1, TCEANC, SLC25A11, CNOT9, PDK3, PHETA1, OSTF1, CKS1B, TIPRL,
TMPRSS12, ERN1, FBXO38, SLC39A2, CDC42EP5, SRSF10, PARD3, CAPZA2, NFKBIL1, CALM3, ZNF274, ANG, CHRNA9, RLBP1, NDUFB7, HMGN1, PFN1, BORA, KAZALD1, CDKL3, TMEM138, GPRASP3, MATR3, GRN, RNF2,
DDX50, SHB, JAK3, ZC3H4, NABP2, ITGAV, KLF6, ATF5, ACSL4, MEPCE, RRP9, TMEM50A, ATG101, ATG10, TJAP1, NR1D2, TM9SF2, SEPTIN11, ACTR10, SEPTIN7, CNTROB, EME2, TBL3, MAP1S, SH3PXD2A,
TLNRD1, PPP1R10, TBC1D32, MIR3064, SCP2, FAM3A, HAUS3, MYH10, SNHG5, NFATC4, POLR3B, FNTA, CAD, SART3, SELENOK, MMP11, SHROOM2, CHEK1, ZNF382, GMEB2, PRDX1, DNAJA2, MIRLET7I, PRX, PKN3,
CREBZF, H2AC4, ACO2, TERF2, UFSP1, TSC22D2, MAP3K3, AMD1P2, DUSP1, UBE2V2, RPA2, NYNRIN, TBC1D13, PTBP2, R3HDM1, TRNAU1AP, NANOS1, FAM167B, ZNRF1, ZBTB5, SLC22A5, TMEM51, MLH1, VDAC2, ABHD12,
LIN54, CDK2AP1, RIBC1, N4BP2, YARS2, LRTOMT, EXD1, ABI2, TMF1, GLMN, H2BC15, GOLGA7, MECP2, KCNA7, TARS1, GATD1, GSTCD, CISD1, SNORA26, MIB1, TRIM26, HMGCR, PURG, UBXN7, BCAT1,
MIOS, SNAP47, NIPSNAP2, ZNF771, MAU2, PKNOX1, SETD4, HSPBAP1, TUFM, SNORD110, EED, PEX14, RRAGB, SPRED3, SLC66A3, MMUT, BRD9, APLP2, PA2G4, LAMP2, SLC25A15, CPEB4, CMKLR2, RAC1, SMCHD1,
CHERP, ALKBH2, SIRT6, AFTPH, MEF2B, GTSE1, AHSA1, MYL11, ATP9A, TSKU, ALDH2, LDHA, SAP25, PLA2G10, CRIP3, TCEAL8, HNRNPLL, UBE4B, AMD1, ZBTB6, TIPARP, GHITM, RTN1, MEX3D, CWC25,
ELP3, KLHDC7A, TOMM34, ARL6IP1, PKMYT1, SKA2, MCCC1, OTUB1, LPGAT1, TIGD2, DUS1L, ZFP30, POLR2G, PTGFRN, FBXL14, PLAGL2, ZFHX3, MRPL13, G3BP2, ABHD10, NUP205, SNHG3, ZNF639, ANKIB1, TEX261,
SPAG5, MTX1, SHC1, SBNO1, RPRD1B, HEXIM2, UBFD1, RAD50, NRM, MGAT5, ECSCR, CUX1, MYPOP, ARSG, DDRGK1, IFI35, M6PR, RAB11A, SLC25A20, PDAP1, AAMDC, EMB, HSPB9, USP38, ABL2,
PGA5, CANT1, MAP3K11, FOXJ3, EMD, TFAM, MANF, CDC42BPG, LYRM2, AAAS, VCF1, CAP1, ZNF260, EBP, PINLYP, WIPI2, PTPN14, NXN, KPNA6, PAFAH1B3, TMX3, FBXO11, NPC2, CCDC51, PPP2R1A,
GPN3, HAUS1, ARID4B, MPP1, TRAPPC6A, TXNIP, RFWD3, TJP1, CLPP, NUP58, UBL7, MCTS1, LARP7, ATG14, NODAL, FAM227A, PEX6, KLHDC8B, PRKCI, STAU1, CIP2A, SAMD8, MLXIP, POLR2I, NADK2,
ARHGAP12, USF1, MCRS1, HIPK1, MYBPC2, COQ3, HIRIP3, MIRLET7E, NANOG, DBI, RASA1, OTUD5, PSMD12, NCAPD2, ARL14EPL, UROS, OTUD4, FNBP4, ACADS, CRKL, JMY, DNAJC5, EHMT1, TMEM245, OFD1,
HELB, YPEL3, GEMIN6, CAMSAP3, CSPP1, RPL19, MCPH1, SMARCE1, ALKBH5, BTBD2, LUC7L3, DHDH, EPB41, DNAJB12, BPTF, GSTA4, KLF9, EFS, CBX5, DBP, GGN, NCOR2, TFDP1, HNRNPF, PIK3R3,
TCF7L2, TNK1, ALKBH8, TRIM63, BRCA2, ZNF750, TMX2, EEF1E1, TBC1D17, COX16, GNB2, RPL37, LEPROT, SMC4, CRIM1, ZNF407, ATE1, FLYWCH2, SF3B1, MYH9, NEO1, DECR2, MRPS16, RBMXL2, C4orf36,
NRF1, IMPA2, RAPGEF6, CRADD, AHNAK, TRMT10A, TMEM87B, BCL6, C1RL, CYB5R1, GNG2, C1orf54, ESRRA, SMARCA5, NIPSNAP1, SRP14, PMS1, ZCRB1, CCDC71, ENSA, APOBR, GNAI2, DAPP1, ECHS1, SLC25A10,
ZNF676, RNF31, ZNF668, CLK3, EI24, SAP30, PLEKHA5, RNPC3, TEX264, VPS72, SNAP23, DHRS7B, SUSD6, CCZ1, SLC38A1, H3-3A, NACC1, GPR4, HSPA14, GLRX3, JUP, LMBRD2, MAGI3, ACTG1, SEC24C,
EPC2, UBTD1, PRDM10, ACO1, MNT, LZTR1, CLOCK, CHD1L, SPAG9, DNAJB4, MPZL3, MCOLN1, MPZL1, SUMF2, MTCH2, WWC2, RAP2A, IGFALS, CEP57, TMEM41B, SUDS3, SNHG9, GMNN, PIR, KANSL1,
PHKB, GAB1, ZNF524, SP1, LZTS2, GEN1, COX18, MAEA, AKAP19, GLRX2, AZIN2, WNK1, DDX31, FBXW7, QRICH1, DIPK2A, CST3, H2BC12, ITSN1, MCM10, H2BC14, ECD, PELP1, CCDC15, ABCB7,
CDC37L1, NUP133, SLC7A3, TTC9C, ZNF253, TRIM35, THAP11, FRMD8, HSD17B14, H4C6, MMAA, SPATS2, PEX5, KLF10, SLC25A40, KIFC3, PCGF2, KLK11, C20orf96, MRPL45, TMEM209, PGGHG, CARHSP1, SMC2, GANAB,
ETV5, FNDC3A, BMP2K, MKRN1, CHKB, LRRC57, ZNF574, GLIPR2, ZRSR2, TPT1, NID2, PRP4K, NDUFAF5, PIGG, DENND2A, UBTF, SEC14L1, PBK, TROAP, ZNF189, ADAMTS6, FCHO2, DIMT1, CSRNP3, PURA,
POLG2, SNORD38A, AGGF1, SMC6, MPV17L2, DMAC2, TANC1, SNF8, BRMS1L, SF3B4, DGUOK, SNX3, BORCS6, COMMD5, LRP10, CHMP3, MLH3, SUMO1, VPS4B, PRKCSH, CENPO, ZGRF1, RERE, SMAD3, SLX1B,
PUM3, PHF14, TCL1A, DOCK11, ELMO3, RPL7L1, NOSIP, RPL31, GNB5, EDEM1, ZC3H11A, CIC, MPP7, NSUN4, RDH10, AHI1, PYCR2, N4BP2L2, SNORD87, NR6A1, AFG1L, FAM216A, MMAB, PPP4C, CAMKMT,
APOE, SHF, KLHDC4, DDX11, SERPINH1, TIPIN, PIGL, UQCRC2, DUT, SLC27A2, CD81, ADAP1, PSME1, ALG13, ZNF335, NR4A1, CBFB, PHF12, H2BP2, TAPBP, CDK2, ZNF687, BNC2, ABHD17B, GGNBP2,
CCNO, CDK4, THRA, TMED9, SPATA17, SALL4, TMEM60, CSTF2T, RABEPK, MRPL52, TMEM154, PSTPIP1, SDHAF2, RPL26, WASF3, PXK, YTHDF3, ZFAND1, RPL23, COX11, GABARAPL2, ZNF182, BAD, PFDN5, GPD2,
PHTF2, B4GALT3, RAB5A, IL4I1, EVL, SIRT7, BAX, CHEK2, GTF2IRD1, ENOPH1, SLC30A7, SRD5A3, AFF4, SLX4IP, POMT1, FBXO7, MINK1, CDK5RAP3, THOC1, RNF13, PPM1A, PTPRF, PPP1R9A, HNRNPA1, TXNDC15,
PPA2, SPAG1, MIR425, PAXIP1, R3HCC1L, NDUFB5, PML, TNKS, IDH1, AMBRA1, MRPL42, YES1, ALKBH1, MYO9A, GDF15, NAP1L1, NIPA2, H4C16, LHFPL7, PHLPP2, WBP1L, SMNDC1, DNAJC4, POLR1F, DCAF1

Gene set: H3K27ac_ES-Bruce4_mm9_1
